Organism: Dictyostelium discoideum
Source: Gene Ontology annotations
Aspect: molecular function
Evidence codes: IDA direct assay; IMP mutant phenotype

Genes annotated directly (2):
- aprA (PhoPQ-activated pathogenicity-related protein): enables, IDA (part of asexual reproduction) PMID:22711818; IDA PMID:30462573
- pakD (PAKA subfamily protein kinase): enables, IMP PMID:24797076

GO term: chemorepellent activity
Providing the environmental signal that initiates the directed movement of a motile cell or organism towards a lower concentration of that signal.
Identifier: GO:0045499
Synonyms: chemorepellant activity
Parent terms: is a receptor ligand activity
